Organism: Aspergillus nidulans FGSC A4
Source: Gene Ontology annotations
Aspect: molecular function
Evidence codes: IDA direct assay; IEA electronic annotation; ISS sequence or structural similarity

Genes annotated directly (5):
- pelA: enables, IDA PMID:16844780; IEA
- pelB: enables, IDA PMID:16844780; IEA
- pelC: enables, IEA; ISS
- pelD: enables, IEA; ISS
- pelF: enables, IEA; ISS

GO term: pectin lyase activity
Catalysis of the reaction: a pectin = an oligosaccharide with 4-deoxy-6-O-methyl-alpha-D-galact-4-enuronate end + a pectin. This reaction is the eliminative cleavage of (1->4)-alpha-D-galacturonan methyl ester to give oligosaccharides with 4-deoxy-6-O-methyl-alpha-D-galact-4-enuronosyl groups at their nonreducing ends.
Identifier: GO:0047490
Parent terms: is a carbon-oxygen lyase activity, acting on polysaccharides
